# PMC9243239-DataSheet 1.docx-0-AKT2 AKT2

Organism: Homo sapiens
Source: Enrichr library Rummagene kinases
Set type: gene sets mined from supplementary tables of open-access papers
Resource: https://rummagene.com/

Genes (58):
- GATA4 (GATA binding protein 4)
- CYP2E1 (cytochrome P450 family 2 subfamily E member 1)
- H3C15 (H3 clustered histone 15)
- H3C13 (H3 clustered histone 13)
- TNFAIP3 (TNF alpha induced protein 3)
- CDA (cytidine deaminase)
- FBXW7 (F-box and WD repeat domain containing 7)
- PIK3R1 (phosphoinositide-3-kinase regulatory subunit 1)
- HRAS (HRas proto-oncogene, GTPase)
- XIAP (X-linked inhibitor of apoptosis)
- TSC1 (TSC complex subunit 1)
- CDKN1C (cyclin dependent kinase inhibitor 1C)
- LATS1 (large tumor suppressor kinase 1)
- CBR3 (carbonyl reductase 3)
- PTPN11 (protein tyrosine phosphatase non-receptor type 11)
- FOXL2 (forkhead box L2)
- BIRC3 (baculoviral IAP repeat containing 3)
- FGFR1 (fibroblast growth factor receptor 1)
- NKX2-1 (NK2 homeobox 1)
- PRKN (parkin RBR E3 ubiquitin protein ligase)
- BORCS8-MEF2B (BORCS8-MEF2B readthrough)
- IRF2 (interferon regulatory factor 2)
- FANCE (FA complementation group E)
- TET1 (tet methylcytosine dioxygenase 1)
- ARFRP1 (ARF related protein 1)
- H3C14 (H3 clustered histone 14)
- PDGFRB (platelet derived growth factor receptor beta)
- ATR (ATR checkpoint kinase)
- MYCLP1 (MYCL pseudogene 1)
- NT5C2 (5'-nucleotidase, cytosolic II)
- MYCL (MYCL proto-oncogene, bHLH transcription factor)
- CIC (capicua transcriptional repressor)
- ERCC3 (ERCC excision repair 3, TFIIH core complex helicase subunit)
- ZNF703 (zinc finger protein 703)
- BARD1 (BRCA1 associated RING domain 1)
- SPOP (speckle type BTB/POZ protein)
- RRM1 (ribonucleotide reductase catalytic subunit M1)
- BIRC8 (baculoviral IAP repeat containing 8)
- MEF2B (myocyte enhancer factor 2B)
- EWSR1 (EWS RNA binding protein 1)
- DOT1L (DOT1 like histone lysine methyltransferase)
- GRM3 (glutamate metabotropic receptor 3)
- MSH3 (mutS homolog 3)
- EPHA3 (EPH receptor A3)
- RAD51 (RAD51 recombinase)
- PPP2R1A (protein phosphatase 2 scaffold subunit Aalpha)
- BTG2 (BTG anti-proliferation factor 2)
- MAP2K4 (mitogen-activated protein kinase kinase 4)
- SMARCE1 (SWI/SNF related BAF chromatin remodeling complex subunit E1)
- RECQL4 (RecQ like helicase 4)
- KDM6A (lysine demethylase 6A)
- CTNNB1 (catenin beta 1)
- STAT5B (signal transducer and activator of transcription 5B)
- SMAD2 (SMAD family member 2)
- IGF2 (insulin like growth factor 2)
- VTCN1 (V-set domain containing T cell activation inhibitor 1)
- HGF (hepatocyte growth factor)
- SDHD (succinate dehydrogenase complex subunit D)

Study: PMC9243239
